hematopoietic stem cell proliferation
Mus musculus, Gene Ontology annotations

The expansion of a hematopoietic stem cell population by cell division. A hematopoietic stem cell is a stem cell from which all cells of the lymphoid and myeloid lineages develop.

Identifier: GO:0071425
Synonyms: hemopoietic stem cell proliferation
Parent terms: is a stem cell proliferation; part of hemopoiesis
Aspect: biological process
Evidence codes: IDA direct assay; IEA electronic annotation; IGI genetic interaction; IMP mutant phenotype; ISO sequence orthology; ISS sequence or structural similarity

Genes annotated directly (24):
- Arih2 (ariadne RBR E3 ubiquitin protein ligase 2): involved in, ISS; IEA; ISO
- Prg4 (proteoglycan 4 (megakaryocyte stimulating factor, articular superficial zone protein)): acts upstream of or within, IMP (occurs in bone marrow) PMID:21939632
- Babam1 (BRISC and BRCA1 A complex member 1): acts upstream of or within, IMP PMID:25636339
- Nkap (NFKB activating protein): acts upstream of or within, IMP PMID:20610818
- Mir145a (microRNA 145a): acts upstream of or within positive effect, IGI with Mir143, Mir145b PMID:29925839
- Fubp1 (far upstream element (FUSE) binding protein 1): acts upstream of or within, IMP PMID:26095368
- Gba1 (glucosylceramidase beta 1): acts upstream of or within positive effect, IMP PMID:22665763
- Ang (angiogenin, ribonuclease, RNase A family, 5): involved in, IMP PMID:27518564; ISO
- Mir145b (microRNA 145b): acts upstream of or within positive effect, IGI with Mir143, Mir145a PMID:29925839
- Wnt2b (wingless-type MMTV integration siteWNT): involved in, IEA; ISO
- Sart3 (squamous cell carcinoma antigen recognized by T cells 3): acts upstream of or within, IMP PMID:21447833
- Mecom (MDS1 and EVI1 complex locus): involved in, IMP PMID:15889140
- Wnt10b (WNT family member 10B): acts upstream of or within, IDA (occurs in liver) PMID:9160667 | involved in, IEA; ISO
- Wnt1 (WNT family member 1): acts upstream of or within, IDA (occurs in liver) PMID:9160667
- Yjefn3 (YjeF N-terminal domain containing 3): involved in, ISS
- Shb (src homology 2 domain-containing transforming protein B): acts upstream of or within, IMP PMID:23528453
- Ctc1 (CTS telomere maintenance complex component 1): acts upstream of or within, IMP PMID:22531781
- Cd34 (CD34 antigen): involved in, IEA; ISO
- Ythdf2 (YTH N6-methyladenosine RNA binding protein 2): involved in, IMP PMID:30065315; IMP PMID:30150673
- Dab2 (disabled 2, mitogen-responsive phosphoprotein): acts upstream of or within, IDA PMID:29925839
- Mir143 (microRNA 143): acts upstream of or within positive effect, IGI with Mir145a, Mir145b PMID:29925839
- Sfrp2 (secreted frizzled-related protein 2): involved in, IDA PMID:19778523
- Etv6 (ets variant 6): involved in, ISS; IEA; ISO
- Wnt5a (WNT family member 5A): acts upstream of or within, IDA (occurs in liver) PMID:9160667; IMP (occurs in liver) PMID:9160667 | involved in, IEA; ISO

Genes annotated directly: involved in, ISO (5):
Ang6, Ang5, Ang3, Ang2, Ang4
